Gene list: psoriatic arthritis
Species: Homo sapiens
Database: Harmonizome dataset GAD Gene-Disease Associations
Description: A syndrome that occurs in humans with psoriasis who also experience symptoms similar to arthritis. (Human Disease Ontology, DOID_9008)
Set type: disease
Association: gene-disease associations curated from genetic association studies
Measurement: genetic association by data aggregation from genome-wide association and other genetic association studies

Genes (18):
- KIR2DS1 (killer cell immunoglobulin like receptor, two Ig domains and short cytoplasmic tail 1)
- PSORS1C1 (psoriasis susceptibility 1 candidate 1)
- NOD2 (nucleotide binding oligomerization domain containing 2)
- CTLA4 (cytotoxic T-lymphocyte associated protein 4)
- PSORS4 (psoriasis susceptibility 4)
- KIR2DL3 (killer cell immunoglobulin like receptor, two Ig domains and long cytoplasmic tail 3)
- KIR2DL1 (killer cell immunoglobulin like receptor, two Ig domains and long cytoplasmic tail 1)
- HLA-C (major histocompatibility complex, class I, C)
- KIR2DL2 (killer cell immunoglobulin like receptor, two Ig domains and long cytoplasmic tail 2)
- CYP1A1 (cytochrome P450 family 1 subfamily A member 1)
- HLA-B (major histocompatibility complex, class I, B)
- HLA-A (major histocompatibility complex, class I, A)
- PSORS5 (psoriasis susceptibility 5)
- TNF (tumor necrosis factor)
- SOD2 (superoxide dismutase 2)
- MICA (MHC class I polypeptide-related sequence A)
- HLA-DRB1 (major histocompatibility complex, class II, DR beta 1)
- KIR2DS2 (killer cell immunoglobulin like receptor, two Ig domains and short cytoplasmic tail 2)
